GO term: aldehyde metabolic process
Species: Candida tropicalis MYA-3404
Database: Gene Ontology annotations
Description: The chemical reactions and pathways involving aldehydes, any organic compound with the formula R-CH=O, as carried out by individual cells.
Identifier: GO:0006081
Synonyms: aldehyde metabolism; alkanal metabolic process; alkanal metabolism
Parent terms: is a metabolic process
Child terms with annotated genes: methylglyoxal metabolic process (2); glyceraldehyde-3-phosphate metabolic process (1); pyridoxal 5'-phosphate metabolic process (3); aldehyde biosynthetic process (3); aldehyde catabolic process (2); formaldehyde metabolic process (1); glyoxylate metabolic process (3)
Aspect: biological process
Evidence codes: IEA electronic annotation

Genes annotated directly (3):
- CTRG_04471 (hexadecenal dehydrogenase): acts upstream of or within, IEA
- CTRG_04473 (uncharacterized protein): acts upstream of or within, IEA
- CTRG_05010 (uncharacterized protein): acts upstream of or within, IEA

Further genes annotated to more specific terms (10):
CTRG_02543 FOX2 CTRG_05888 RKI1 ICL1 BUD16 SNZ1 CTRG_01907 CTRG_02862 MLS1
